Cell type: Endothelial cell, Lung, Non-Small Cell Lung Cancer
Species: Homo sapiens
Database: CellMarker 2.0
Cell Ontology: CL:0000115
Papers: A single-cell and single-nucleus RNA-Seq toolbox for fresh and frozen human tumors. Nature medicine 2020 (PMID 32405060)
Tissue: Lung
Condition: Non-Small Cell Lung Cancer

Marker genes (4):
- FOXF1 (forkhead box F1): experiment (PMID 32405060)
- PECAM1 (platelet and endothelial cell adhesion molecule 1): experiment (PMID 32405060)
- TEK (TEK receptor tyrosine kinase): reported as TIE2; experiment (PMID 32405060)
- CDH5 (cadherin 5): experiment (PMID 32405060)
